KIAA1429
Homo sapiens, Harmonizome dataset Pathway Commons Protein-Protein Interactions

KIAA1429.  (NCBI Entrez Gene Database, 25962)

Link: http://www.ncbi.nlm.nih.gov/gene/25962
Set type: interacting protein
Association: protein-protein associations from low-throughput or high-throughput protein-protein interaction data
Measurement: association by data aggregation

Genes (13):
- UBC (ubiquitin C)
- SNRNP200 (small nuclear ribonucleoprotein U5 subunit 200)
- GRB2 (growth factor receptor bound protein 2)
- TERF2 (telomeric repeat binding factor 2)
- EFTUD2 (elongation factor Tu GTP binding domain containing 2)
- CENPA (centromere protein A)
- YWHAZ (tyrosine 3-monooxygenase/tryptophan 5-monooxygenase activation protein zeta)
- BMI1 (BMI1 proto-oncogene, polycomb ring finger)
- ALYREF (Aly/REF export factor)
- LGR4 (leucine rich repeat containing G protein-coupled receptor 4)
- YWHAQ (tyrosine 3-monooxygenase/tryptophan 5-monooxygenase activation protein theta)
- SIRT7 (sirtuin 7)
- PIN1 (peptidylprolyl cis/trans isomerase, NIMA-interacting 1)
